Compound: PD181888
Species: Homo sapiens
Database: Probes & Drugs

Targets (10):
- CCNE1 (cyclin E1): biochemical pActivity 4.33
- CCNE2 (cyclin E2): biochemical pActivity 4.33
- CCNT1 (cyclin T1): biochemical pActivity 4.82
- CDK2 (cyclin dependent kinase 2): biochemical pActivity 4.33
- CDK9 (cyclin dependent kinase 9): biochemical pActivity 4.82
- FTL (ferritin light chain): biochemical pActivity 4.45
- GAA (alpha glucosidase): biochemical pActivity 5.15
- GFER (growth factor, augmenter of liver regeneration): biochemical pActivity 5.22
- LAP (Laryngeal adductor paralysis): biochemical pActivity 5.15
- MAPT (microtubule associated protein tau): biochemical pActivity 4.7
